Organism: Xenopus tropicalis
Source: Alliance of Genome Resources disease annotations
Evidence codes: IEA electronic annotation

Associated genes (1):
- il6 (interleukin 6): implicated via orthology, IEA based on Il6 (Rno)

Disease: eclampsia
A pre-eclampsia characterized by the presence of seizures.
Identifier: DOID:13593
Synonyms: eclampsia in puerperium; eclampsias; postpartum eclampsia
Parent terms: is a pre-eclampsia
